Organism: Mus musculus
Source: miEAA, GO Annotations indirect mature

microRNAs (30):
mmu-let-7b-5p, mmu-miR-1195, mmu-miR-1199-5p, mmu-miR-124-3p, mmu-miR-124-5p, mmu-miR-145a-5p, mmu-miR-1946a, mmu-miR-202-3p, mmu-miR-202-5p, mmu-miR-26a-5p, mmu-miR-298-5p, mmu-miR-29a-3p, mmu-miR-29b-3p, mmu-miR-3089-5p, mmu-miR-329-3p, mmu-miR-343, mmu-miR-3473c, mmu-miR-362-3p, mmu-miR-363-5p, mmu-miR-466f-3p, mmu-miR-466i-3p, mmu-miR-467f, mmu-miR-511-5p, mmu-miR-532-5p, mmu-miR-546,
mmu-miR-665-3p, mmu-miR-709, mmu-miR-712-5p, mmu-miR-7b-5p, mmu-miR-876-5p

microRNA set: anterior head development (GO:0097065)
